# Smad3 (SMAD family member 3)

Organism: Mus musculus
Source: RegNetwork

Targets (87):
Smad6, Skp1, E2f5, Slc2a1, Myc, Jun, Tgfbr2, Mmp9, Lefty1, Acvr1c, Pparg, Cdkn2b, Pknox1, Hif1a, Nodal, Cul1, Chuk, Ckm, Gsk3b, Tgfb2, Mapk3, Nkx3-1, Rbl1, Ctnnb1, Snai1,
Jund, Junb, Col3a1, Arid3a, Pmepa1, Gnrhr, Sf3b2, Tgfb3, Zmym2, Sox2, Mapk1, Pou5f1, Axin1, Tgfb1, Dspp, Cripto, Cdk2, Gast, Max, Ep300, Cdkn1a, Col1a1, Foxh1, Ubc, E2f4,
Itga5, Myod1, Tgfbr1, Tfdp1, Smad4, Erbin, Smad7, Zfyve9, Pitx2, Cebpd, Id2, Sp1, Cebpb, Sstr2, Eif4enif1, Pcna, Zfyve16, Crebbp, Bax, Spi1, Acta2, Ddx5, Pex6, Vdr, Bcl2,
Col5a1, Magi2, Rbx1-ps, Acvr1, Vpreb1b, Pbx1, Nol3, Rag2, Adora1, Lefty2, Gata4, Rbx1
